# M14

Organism: Homo sapiens
Source: Harmonizome dataset COSMIC Cell Line Gene Mutation Profiles
Set type: cell line
Association: gene-cell line associations by mutation of gene in cell line
Measurement: gene mutation by data aggregation

The human melanoma cell line M14 has been established from surgically removed melanoma metastases. (BRENDA Tissue and Enzyme Source Ontology, BTO_0002805)

Genes (1576):
SHISA9, IL10, ITGBL1, RHEBL1, ADAM23, DNER, AKR1C2, ATP11A, KCTD19, TIAM1, DMBT1, CRTAM, ABCC11, BRAF, SHROOM3, LRRK2, DTNA, OR52E2, TMEM45B, NPRL3, COL4A2, YBX1, BAAT, TPMT, TGM4,
DPF1, ARIH1, SEPTIN6, PLIN4, CACNA1E, UNC93A, ZNF354A, PDS5A, GRHL3, ZFHX2, AP4S1, EPYC, CLEC18B, CTC1, DDX60L, INSL4, ADGRG6, PRRC2A, VPS13C, CNTN5, ENPP3, SLC25A41, ANKRD24, CR1, PSG11,
CER1, UFC1, LHCGR, AMY2B, HCRTR2, ASH1L, NOSTRIN, TEK, XPA, KL, PPFIA4, ZNF527, MAPT, BRD3, STON2, DEUP1, WFDC3, SCN9A, DBNL, NPC1L1, COL11A1, ODF4, WDR87, GJA8, MAP2K7,
RIMBP2, CREBBP, ATG2A, ERC1, FSTL4, TMEM44, MYH7, TREM1, RTEL1, ELAPOR2, BPIFA1, ANKLE1, RAB19, CCNYL2, TTLL8, NPTXR, CDHR2, OR51Q1, COL4A4, DUOX1, KCNQ5, TRIM21, DNAH17, PSD4, DHX9,
SPEN, UBE2L6, CKM, HRNR, NPR3, SCAF1, IFT88, GABRB2, PIP4K2A, EPAS1, URB1, ANO5, PELP1, BACE1, TESK1, ZNF608, MMP12, OR51G2, ADAMTSL1, SH3GL3, DCUN1D4, GCM1, ADAMTS13, AQP1, FBXL7,
RFC5, ARHGEF10, CLEC4C, RFX7, USP30, STON1-GTF2A1L, HEATR6, ACTB, CWF19L2, STAB1, LRP2, MAGI2, DNAH7, SLC38A4, SRXN1, PEX5L, VPS13D, GRM3, MTNR1B, MYO5C, TTN, OR7A17, EPHA3, ZC3HAV1, EOMES,
TRIM71, MGA, PNLIPRP3, TOX4, BRINP3, MAB21L1, CARD11, SIGLEC7, PCDH15, HEPHL1, ABCC12, FOLH1B, INPPL1, LHX9, NUP54, HACE1, PLCB1, MLPH, DNAH10, ADGRF2P, AP2A1, MBOAT2, IFNB1, PHYHIPL, SWT1,
PI16, DCHS2, FLG, SAMD7, SLCO1C1, RFT1, PRLH, MBD5, PTGFRN, ARHGAP15, CAPRIN2, TESPA1, FCAMR, ODAD1, TCHHL1, GABRE, SUPT7L, NEB, TOP3A, COL17A1, CCT8L2, ASB15, PDPN, IQGAP2, NIPSNAP1,
INO80D, PLSCR5, KIAA1549, ASXL3, KEL, MAP1A, NBEAL2, KLHL13, KDM4A, GAS2L3, P2RX7, EGFLAM, KRT35, ZNF484, PHF2, PTPRU, CLTCL1, ALDH1A1, RANBP2, PRPH2, STMN2, UBE3C, GNPTAB, TENM4, CFAP100,
KANK4, SCN2A, SPTBN4, MYH1, RSAD1, NXPH1, CHST15, ACTL7B, HTR7, F7, AKAP8, LCP2, SIRPB2, KLHL33, SPINK13, NCKAP1L, TNXB, ZBTB14, TLR9, ABCB1, ADAM18, PAX4, TAF6, SH2D3C, AK5,
TMEM168, SYT13, LRRC3B, ACOX2, WDR33, CAMTA1, UBR4, IGSF10, TANC2, WDR72, DENND5A, FCER2, RTL1, SNAP91, LRP4, PTPRQ, HCN1, EEF1DP1, GPR174, COL15A1, COL9A1, RIF1, PDE7A, PALM2AKAP2, OR2L2,
LRRC1, ZNF717, FAABTP, RHPN2, CTXN3, PRMT2, TLN1, OR10X1, CSPG5, ARAP2, IFT43, ATP2C2, WSCD2, ZNF208, ZNF831, IL37, AURKA, CYLC1, SLC9C2, DOK7, PSD2, PCDHGB7, IYD, PLCB3, MGRN1,
RAB6C, CECR2, ERBB4, ATP12A, NBPF14, FAM47B, INPP5D, DCAF4, TRIM51, SIGLEC1, H6PD, CYB5R5, PREB, KRT8, CDH16, USP24, ACAA1, MUC19, KHDRBS2, APOBEC3F, LONP2, GIMAP2, PDE8B, OR2G6, TNKS,
HACL1, FGF7, MUC3B, KIAA1671, BCR, PPTC7, CTNNA3, DMXL1, OR4A15, ZNF652, TAB1, SH3TC1, CACNA2D2, RP1, ZNF148, THSD4, IGSF1, KLHL6, OR10J3, RPP40, SGO2, SEMA3D, COL6A6, TMEM51, UBQLNL,
OR13C8, UBN1, RASGRP4, TMC3, OR5I1, CHRDL1, MYO1G, PRDM9, ANK2, SEC23B, DNAH6, SLC22A8, GLIPR1L1, KRTAP10-10, CLDN14, TEX15, HIVEP1, MUC4, BTN1A1, NLRP10, GAMT, DOCK5, PHLDB2, DSP, LIPI,
SCRIB, STK40, KCNJ5, ZNF341, MYO18B, NEK8, CYP4X1, CFL1, TBC1D2B, MZF1, ABCA1, RPS7, OR52M1, SMG1, JAKMIP2, KCNA2, ZNF638, SEC31B, SLFN12, OCA2, HS6ST1, DLG3, TRIQK, ASTN1, CSMD1,
AGL, ZCWPW1, ZNF404, ABCA13, ANO7, STARD8, L3MBTL4, TBC1D9, PGR, RNF123, SHBG, CPNE4, SPATC1, CTNND2, CCDC116, PDP2, TAAR2, DLGAP3, ZSWIM6, ZNF48, GRK2, MRPL51, TM4SF20, NCOA7, LAIR1,
MTA1, CDH1, KLHL2, IFT122, ADGRB3, ECEL1, PLCD1, DOK6, KIR3DL2, EPCAM, P3H2, BEX1, ZBTB8B, LAMC3, OR2AE1, ABCA12, MYOM3, SLIT3, ARL6IP5, NEO1, RHOH, MAGI1, PCDHB18P, MYBPC2, CLEC14A,
NFE2, C7, ZBTB48, HYDIN, HJV, ETV1, GNG7, HVCN1, GLYATL2, PLEKHA8P1, HELB, HELZ2, METTL15, DMGDH, UNC13C, YLPM1, DCD, DUOX2, POLQ, ANKH, LYPD6B, PRR5-ARHGAP8, OR10G8, MYH2, PADI4,
SIK2, HMGCLL1, MAF, AK7, DYNC2H1, BBS12, RBBP6, NOTCH4, TRMT13, SMG5, ADAMTS9, ATP13A5, HMGA2, PHF8, TRIML1, PBX2, HTT, WDR90, NOTCH2, VWA5B2, FKBP11, ANKRD30A, LRRC49, PTPRN2, SEZ6L2,
TIGIT, CASP8AP2, FRMPD4, USH2A, ZFR2, OR52A1, GLB1L, HYOU1, BARHL1, DMD, TMCC3, INHA, LY75, EML2, PIK3CB, OR6C74, STAB2, SHANK1, LMOD2, POLRMT, OR2K2, CEACAM5, SELENBP1, CAPN13, CFAP45,
CNTNAP2, CCR1, DNAJA2, XPR1, FAT4, GALNT2, ARHGAP8, ZNF41, CTSS, PPRC1, KAT6A, EPHB3, PTPRD, TNNT3, TMC1, RNF216, ADAMTS4, STK26, LAMB2, COL7A1, COL6A5, DYRK1B, APBB2, TNR, SLC13A1,
BPNT1, ZC3H4, ZFP2, PHTF2, PIAS4, SLC39A12, TLR6, MPPED1, GYS1, DSC2, CXADR, IFT140, OR6C4, ARNT2, AP1G1, NETO1, MYH11, KRT73, MTUS1, ZSCAN32, RPAP1, PCDHGA3, TTBK1, KIAA0825, ENAM,
ACTR8, PRKACG, MED23, LRTM2, TULP4, RAB3GAP1, CIC, CSGALNACT1, SPINK5, FCRL5, MUC16, UBN2, KCNJ3, SLC7A1, MID2, DPEP1, ANPEP, ADGRG3, SIPA1L3, SLTM, PCDHB10, WDR7, SCML4, SEMG1, ZSCAN5C,
CYLD, WDR26, ITPR2, OTOP2, GPRIN1, ZNF142, ZNF502, SLC6A5, DDB1, PLD2, FRAS1, MTBP, METAP1, ELAC2, RYR3, CKMT1A, NCOA6, ARHGAP29, MYLK, FCRL6, MAGEB18, TECPR2, PCDH10, ERCC2, EPHX1,
MYO7B, PCDHGB4, OSBPL9, CES1, NYAP2, DAGLA, SIGLEC6, RYR2, TLE2, GRAP2, BTN3A1, KIF27, CSF3R, NSF, COL4A1, SLC22A24, ANO3, FSD1, HMGCS2, FADS3, KIF18B, TIE1, OR10G6, GALNT1, OR4C13,
OLFM4, GUCA1C, CYP4F11, ZFR, OR5AC2, CNTLN, UGT3A2, EPHA4, OR52L1, ACKR3, MEGF10, MAEL, AHNAK2, SEZ6L, XPO1, TRPM6, SYT10, KCNQ2, KIRREL2, XIRP1, CDC25C, PHACTR3, HTR3E, LILRB2, DCAF8L1,
FMO2, OR8B12, OR4K13, KCNK13, IRS4, OR10G9, CFHR3, PLEKHA7, TAF15, DISP2, TSHZ1, FKBP5, NBEA, ZNF233, OBSCN, ADD2, PTPN3, MUC17, PLEKHA1, CACNA1I, DNAH9, MUC12, EFCAB8, BLTP1, CHRNA7,
KDSR, GPR15, QTMAN, RSPH4A, LRRCC1, ADAMTS3, KRT10, NRN1L, LAMA1, MCOLN1, ADAMTS20, NGLY1, CYP4F2, ANK3, SPINT3, TMEM202, ZBTB22, MYH8, EPPK1, TAS1R2, CWH43, TMPRSS6, NALCN, E2F6, SPTBN1,
RLF, SPRED1, DZIP3, NCOA5, ADCY2, SPAG9, ZIM3, PREPL, COL1A1, CEACAM1, GPR52, SLC16A7, MEI1, ATP2B3, IFNA14, LRRC8A, WNK1, FER1L5, ZNF736, SNPH, JARID2, CPA2, ZNF169, SENP1, DSC1,
OR5T1, MMEL1, MTMR4, GRIA2, OR5K1, EYA1, SLC17A6, OR2AK2, PARP14, PRR23C, CD40, ALS2CL, WDR31, NIBAN2, CCDC158, KCNK1, TP53, CRIPT, ITPKC, CFHR5, OR2B2, SERINC3, ABHD6, ABCG2, FOXJ1,
OR2A5, RFLNA, TNNI3K, PRAM1, FMNL2, IL23A, LRRIQ4, GCKR, RYR1, TAF1L, EIF2AK4, NFATC2, GRIA1, ZNRF4, IPPK, FAM90A1, SP140L, GARIN4, ARHGAP33, CMYA5, STYXL2, STN1, SH2D1B, TUSC2, PLEKHG4B,
DTWD2, MIS12, DPP3, PTPRH, WRN, FNDC1, CSF3, ZBTB39, ZNF43, GALNT17, SLC5A1, ZBTB16, TMTC3, GRIA3, ZNF543, CAMK2A, KCNRG, IFIT1B, DCC, EVC, ZNF460, PTCH1, OCEL1, GPR50, DYSF,
PTPRK, PKD1L1, OR52I1, KRTAP11-1, EIF2A, ASTN2, MYO6, SI, SEC24D, ST7, ST6GALNAC4, RALGAPB, CACNA2D3, IL36R, ADAMTS18, MFN1, CR1L, CA5A, ABCB6, KRT1, PLEKHG2, TRIM66, FER1L6, RGS17, CD300E,
ADCY5, OR2V2, MEN1, CHST8, CASR, TMPRSS9, ROBO3, ZNF711, ACAD10, CMKLR1, SULT1E1, CSF2RB, PAPLN, SLC16A14, GALNT8, SPAG5, ZNF22, GPALPP1, ARL14, MUC3A, GDF15, ALOX12, GRXCR1, NLRP8, PIEZO2,
TAF1, PAPPA2, ABCB11, SLIT2, LILRA5, RASGRP1, BMPER, GRM4, E2F1, USP9X, CALR3, AXIN1, ALPK3, ANKRD35, KLF7, PCSK9, SHANK2, ITGA8, PREX2, EPB41L3, R3HDM1, DSCAM, KIR3DX1, ELMO3, BCL11B,
CD38, MMP10, ATP6V0D2, F13A1, ESPNL, SEMA5B, ZNF385A, KMT2C, DHCR7, PLCG2, GRM6, OBSL1, PRKCB, FLG2, NXF3, GRIA4, PLXNA4, ZFHX3, PLXNA2, KNDC1, UQCC1, THUMPD2, ABHD16B, C3, PTK2B,
LAMA3, URB2, PCDH11X, SRRM4, PAN2, TG, GRN, GSTM5, GIMAP8, KDM5A, PRKAA1, DPP10, PCDHB6, ASL, KMT2D, STAT4, AUTS2, DAW1, CEP170, OR52N2, CYP2S1, ILDR1, RSBN1L, ZNF10, CLK2,
GLRA2, TEX10, PRAMEF11, UTP4, COL6A2, MYH13, ZNF555, IFNLR1, MCM2, SPTBN5, PHC1, WRNIP1, CEP83, UVSSA, SUGP1, MMP28, PRPS1L1, TBCEL, TTLL10, WIZ, HTR4, IGSF21, LIFR, BARHL2, ZFAT,
WWP2, OR1C1, TP53BP1, TIMELESS, KCTD14, ADGRF5, DIP2C, PDE4C, GLYATL3, BIRC6, CDH18, CLCN1, IL2RB, HUWE1, PLEKHG6, KCNB1, DCAF12L2, OR51A7, SIM2, MYADM, CD164L2, TTC39A, MRPL47, FCGR2A, ACSM5,
ADCY1, GNL2, DVL1, FANCL, ZNF562, PRNP, CRYGA, ROR2, FBN1, UNC5C, BRINP2, ENTHD1, DNAH14, FABP2, TBP, ARHGEF38, EHMT2, STEAP4, TSSK1B, MAST4, PNKD, EBF1, JCAD, EIF5B, MGAM,
TMEM132D, LYPLAL1, GCM2, PLCE1, ZNF395, CCDC146, MAP7, RWDD3, UPK1B, HAX1, CFAP44, ADM2, OR8I2, ZNF534, ERMP1, KALRN, RCBTB1, AMY1C, LETM2, VWA3B, GRAMD1C, OR5H6, TCF7L1, SLC25A32, TFDP1,
SEC14L5, SORBS2, ITGAV, PTGFR, PSME4, WDR91, MRPL48, TRPC6, ADGRE1, LRFN2, PLXNA1, LYZL4, SLITRK5, CCDC144CP, NEXMIF, PKHD1, SORBS1, EPS8L3, SCN3A, TSPOAP1, PRPF3, RXFP2, HTN1, ABCA9, TLL1,
AGBL1, SP140, SYNE1, EPHB2, RGPD4, AKR1D1, LILRA1, GABARAPL1, MCF2L2, OR1L3, CALCR, KCNH2, SPTA1, PLPPR2, ANKFY1, NEDD4, ADAMTS16, LRRC4C, RGS22, NEFM, KCNS2, LEPR, LRRN2, ADA, OR5L1,
NUAK2, E2F4, ELOC, SLC9A9, CLIC5, BEST3, PPP1R3A, CATSPER2, ZNF473, PRICKLE2, SLC9C1, CATSPER3, HDC, UTP20, PATJ, SGSM1, PLCG1, OR10A7, SPATA31F1, AMER3, JPH2, SLC26A7, TIMP3, PDGFD, VWA8,
AACS, SGPP2, SPAG8, CCPG1, ZNF729, AFF1, LY9, MED17, HGD, SLFN11, SLCO6A1, ADGRA2, TTPA, TCN1, SPHKAP, PCNX2, TENM2, PRUNE2, CNTF, NRXN2, DSE, NELL2, TLR2, ZKSCAN4, IGSF5,
POPDC2, AVL9, SORCS3, ILF3, NDUFS2, PFKFB3, MAS1L, MAEA, SHROOM2, CHRNA9, TAF3, ELAVL4, KCNT2, ESR1, SLC17A8, PIGQ, CCNB3, CFB, TNIP1, COL12A1, EIF4G1, OR2T8, ANKRD60, EEIG2, ZNF283,
DOCK8, SRGAP3, LMF1, FZD3, ARHGEF12, MARS1, ACADM, TDRD12, ZPBP, CKMT2, GABRG1, NLRP7, FRYL, MYO18A, ENPP1, RBP3, OR5P3, IZUMO2, PPM1N, STXBP5L, NANOG, ANKS1A, UGT2B10, BCL2L12, ZNF546,
CCDC141, NEU4, RING1, AFF2, PLXNB2, CRB1, NAALADL2, LILRA4, SLC9A4, LTBR, FBN3, NLRP13, CRACR2A, NPHS1, CDH6, MROH7, MUC5AC, POU2F3, COL27A1, GGT7, POLE3, USHBP1, GUCY2F, LBX2, HEPACAM2,
VWF, ZNF628, PSG4, FPR1, GPR148, LHFPL4, SLC24A2, IL1R2, RIPK4, STAT1, ADAMTSL2, SACS, EYS, FREM1, CYP4F22, ZNF765, NEBL, ZNF836, POU2F2, ZNF705G, MS4A3, FILIP1L, CYP11A1, TNN, RALGAPA2,
HLA-C, SLC8A3, CDKN2A, ZSCAN2, IL21R, SLC2A9, ACAD11, COL20A1, DAB2IP, ADAM7, KCNC2, TRIM29, CDH10, APLP1, ZDHHC7, DIO2, ADGRV1, PRR14L, MSLN, ATXN7L3, RPL17P39, GPR101, ALAS2, PROM2, EEFSEC,
GAS2, TMTC1, CTNNBL1, UCKL1, CSK, CAMKV, ZNF667, NPTX2, CD1B, DHRS7C, PTPRB, OR5B12, EFHC2, EPHA6, OR5M3, NAPSB, ZNF804B, TERT, TMPRSS3, DENND6B, FBXL18, CD244, RNF13, SLC22A1, GPX3,
CSAG4, GABRG2, USP20, NTRK2, ZFHX4, SERPINB11, DNAH3, FAM120B, TIMD4, FOXJ2, DIP2A, LRRC53, STON1, MAPK4, OR4D1, BHLHE40, ABCC3, TMEM132B, MYO3A, RAD51AP2, NUBPL, UMODL1, ADGRG4, CHST9, DNAH5,
OR6A2, CCNQ, GLI3, TAF8, NDRG3, ZFYVE16, RIMS1, OR4C3, WNT8A, PWP2, BAHD1, CDC42EP2, CCDC102B, ADGRD1, CHD2, NR4A1, TMEM39B, CALD1, TSPO2, ITGAD, CUX2, ZFP28, TACR3, FAAH2, NCAM2,
FREM2, MUC21, VIT, CNDP1, HNF4G, TDRD5, SUCLG1, UBXN11, WDR41, ACOT11, TFR2, COL4A2-AS2, FERMT1, MCF2, TRAPPC8, STRN, LRRFIP1, H4C13, SOX30, SSC5D, PRDM15, GJA5, COL2A1, SLC26A9, PSMG2,
CBLIF, ANKRD7, PCDHB8, MTA3, NKD1, PACS1, STS, GOLGA6B, CACNA1C, MUC5B, GRM8, KIF1A, PSG9, ATP1A3, ZNF846, ACD, SLC22A2, LAX1, CLCN7, ZNF212, FLT1, OR6K2, DPP4, ITGA9, MAML1,
WDR93, SDR9C7, UNC79, PALLD, ZNF556, IL18, PALD1, ABLIM2, SMAP2, RIGI, NLRC4, SORL1, XIRP2, DNAH11, DPY19L2, GH2, RACGAP1, FMO3, IGF2BP2, AMBN, OR8D2, GHR, SYTL5, MAP7D3, RERE,
AIG1, NBR1, SLC37A2, MYD88, MYH15, SNX5, MBNL1, ELMO1, PACSIN2, PRMT3, CALCRL, OR6M1, RNF150, SLC22A25, KIF26A, CCKBR, TRIM67, UBE2J2, OR2L3, BCAS4, CETP, DOCK1, ATR, ARHGAP20, OR10G7,
PKHD1L1, OTOG, LMTK3, OLFML1, AKT2, CNTNAP4, TMED2, HK3, CDC45, WDR27, RBFOX1, ZFPM2, KCNG2, ZNF44, PITPNM3, ATRNL1, SLC5A9, IZUMO3, SCAND3, GLT8D2, CSMD2, ABCB5, NUP210, LRP10, MYT1,
ITPRID1, FAM3B, CCDC97, NNMT, ZNF211, SLAIN1, LGALS4, RAD54L2, DIO1, NSUN2, CAPN5, DCN, TMEM82, ZNF528, SALL4, TAFA2, BTBD9, ANGPT1, F5, FREM3, NCR3LG1, SLC9A2, MAP1S, CRNKL1, TSHZ2,
VMP1, ARHGAP44, PRSS3, TFAP2D, FEZ1, PYHIN1, UNC13B, CNTNAP1, RAD51AP1, SIAH3, ADAMTS6, CWC22, SPATA2, RPTN, SYNDIG1, TRHDE, FBH1, TOM1, HADHB, TRAPPC9, RAPGEF6, FBXO41, ZNF479, MXD3, SBNO1,
FLT3, SDK1, OR6N1, EPHA8, THSD7B, TMC2, IL22RA1, PPP2R3A, CPD, PSMC3IP, CDH5, ZDHHC22, BDKRB2, RFPL3, OR5H15, KLHL9, EPS8, GNA12, ZP4, NDFIP1, MYO15A, VCX, GRM7, REG1A, PTPRZ1,
H4C16, PLCH1, DGAT2L6, PLPP4, AGAP6, PARVG, HSPG2, KIAA1143, VCAN, PADI2, GAD2, SELE, DGCR2, PAH, SSTR1, SRRT, GPR156, PGK2, OR52A5, PARD3, MTG1, KRTAP10-4, NELL1, XCR1, TRPM8,
ADGRL2
